Transmembrane protease serine 2 (TMPRSS2)
Therapeutic Target Database, literature-reported target

Gene: TMPRSS2
Synonyms: TMPRSS2 protease; TMPRSS2
Class: Peptidase
EC number: EC 3.4.21.-
Function: Serine protease that proteolytically cleaves and activates the viral spike glycoproteins which facilitate virus- cell membrane fusions; spike proteins are synthesized and maintained in precursor intermediate folding states and proteolysis permits the refolding and energy release required to create stable virus-cell linkages and membrane coalescence. Facilitates human SARS coronavirus (SARS-CoV) infection via two independent mechanisms, proteolytic cleavage of ACE2, which might promote viral uptake, and cleavage of coronavirus spike glycoprotein which activates the glycoprotein for cathepsin L- independent host cell entry. Proteolytically cleaves and activates the spike glycoproteins of human coronavirus 229E (HCoV-229E) and human coronavirus EMC (HCoV-EMC) and the fusion glycoproteins F0 of Sendai virus (SeV), human metapneumovirus (HMPV), human parainfluenza 1, 2, 3, 4a and 4b viruses (HPIV). Essential for spread and pathogenesis of influenza A virus (strains H1N1, H3N2 and H7N9); involved in proteolytic cleavage and activation of hemagglutinin (HA) protein which is essential for viral infectivity.

Drugs by highest clinical status
Investigative: PMID21741839C5 (inhibitor)
